LiuR iModulon
Pseudomonas aeruginosa PAO1, iModulonDB, dataset precise411

Regulator: PrpR or LiuR
Function: Homogentisate pathway
Category: Amino Acid and Nucleotide Biosynthesis
Overlap with the known regulon: precision 48%, recall 85%
Method: independent component analysis of an RNA expression compendium
Expression variance explained: 0.70%

Member genes:
- PA0794: aconitate hydratase [Energy production and conversion]
- prpC (PA0795): methylcitrate synthase [Energy production and conversion]
- prpB (PA0796): 2-methylisocitrate lyase [Carbohydrate transport and metabolism]
- PA0797: transcriptional regulator [Transcription]
- dhcA (PA1999): dehydrocarnitine CoA transferase subunit A [Lipid transport and metabolism]
- dhcB (PA2000): dehydrocarnitine CoA transferase subunit B [Lipid transport and metabolism]
- liuE (PA2011): 3-hydroxy-3-isohexenylglutaryl-CoA/hydroxy-methylglutaryl-CoA lyase [Amino acid transport and metabolism]
- liuD (PA2012): methylcrotonyl-CoA carboxylase subunit alpha [Lipid transport and metabolism]
- liuC (PA2013): gamma-carboxygeranoyl-CoA hydratase [Lipid transport and metabolism]
- liuB (PA2014): methylcrotonyl-CoA carboxylase subunit beta [Lipid transport and metabolism]
- liuA (PA2015): isovaleryl-CoA dehydrogenase [Lipid transport and metabolism]
- liuR (PA2016): liu genes regulator [Transcription]
- PA2111: hypothetical protein [Amino acid transport and metabolism]
- bkdA1 (PA2247): 2-oxoisovalerate dehydrogenase subunit alpha [Energy production and conversion]
- bkdA2 (PA2248): 2-oxoisovalerate dehydrogenase subunit beta [Energy production and conversion]
- bkdB (PA2249): branched-chain alpha-keto acid dehydrogenase complex lipoamide acyltransferase [Energy production and conversion]
- lpdV (PA2250): branched-chain alpha-keto acid dehydrogenase complex dihydrolipoyl dehydrogenase [Energy production and conversion]
- PA2552: acyl-CoA dehydrogenase [Lipid transport and metabolism]
- PA2553: acyl-CoA thiolase [Lipid transport and metabolism]
- PA2554: short-chain dehydrogenase [Lipid transport and metabolism]
- PA2555: AMP-binding protein [Lipid transport and metabolism]
- PA2557: AMP-binding protein [Lipid transport and metabolism]
- PA3119: hypothetical protein [Secondary metabolites biosynthesis, transport, and catabolism]
